familial hyperlipidemia
Mus musculus, Rat Genome Database disease ontology annotations

A lipid metabolism disease that is characterized by elevated levels of lipids in the blood.

Identifier: DOID:1168
Synonyms: familial hyperlipoproteinemia; hyperlipemia; hyperlipemias; hyperlipidaemia; hyperlipidemia; lipemia
Parent terms: is a lipid metabolism disorder; is a Dyslipidemias
Child terms with annotated genes: glycogen storage disease IX (4); familial chylomicronemia syndrome (5); hyperlipoproteinemia type V (1); familial combined hyperlipidemia (16); Hypercholesterolemia (230); Hypertriglyceridemia (104); Hepatic Lipase Deficiency (1); Hyperlipoproteinemias (85)
Evidence codes: EXP inferred from experiment; IAGP association of genotype and phenotype; IDA direct assay; IEP expression pattern; IMP mutant phenotype; ISO sequence orthology

Genes annotated directly (111):
- Serpinf2 (serine (or cysteine) peptidase inhibitor, clade F, member 2): ISO PMID:2313941
- Lcat (lecithin cholesterol acyltransferase): ISO PMID:12935429
- Plau (plasminogen activator, urokinase): IEP PMID:22119245
- Adrb3 (adrenergic receptor, beta 3): ISO from CTD PMID:16027735
- F7 (coagulation factor VII): ISO PMID:11776312
- Gnb3 (guanine nucleotide binding protein (G protein), beta 3): susceptibility, ISO PMID:17161225
- Bche (butyrylcholinesterase): ISO PMID:15219807
- Pdx1 (pancreatic and duodenal homeobox 1): ISO from ClinVar PMID:25741868
- Tfpi (tissue factor pathway inhibitor): ISO PMID:8914465
- Fbn1 (fibrillin 1): ISO from ClinVar PMID:19293843
- Apc (APC, WNT signaling pathway regulator): ISO from CTD PMID:17546600
- Alb (albumin): ISO PMID:6468510
- Cpa1 (carboxypeptidase A1, pancreatic): ISO from ClinVar PMID:23955596
- Pcsk9 (proprotein convertase subtilisin/kexin type 9): ISO from ClinVar PMID:17316651
- Mybpc3 (myosin binding protein C, cardiac): ISO from ClinVar PMID:15519027
- Apoe (apolipoprotein E): ISO from CTD PMID:11947894; ISO from GAD PMID:15118671; ISO from ClinVar PMID:22949395; 2 more | treatment, ISO PMID:22762542
- Neil1 (nei endonuclease VIII-like 1 (E. coli)): ISO from CTD PMID:21285402
- Ift172 (intraflagellar transport 172): ISO from ClinVar PMID:25741868
- Lmx1b (LIM homeobox transcription factor 1 beta): ISO from CTD PMID:20199424
- Lep (leptin): ISO PMID:17671736
- Vldlr (very low density lipoprotein receptor): IDA PMID:10985956
- Serpinc1 (serine (or cysteine) peptidase inhibitor, clade C (antithrombin), member 1): ISO PMID:17283885
- Gpihbp1 (GPI-anchored HDL-binding protein 1): ISO from ClinVar PMID:21816778
- Lepr (leptin receptor): ISO from CTD PMID:25222487
- Ccl2 (C-C motif chemokine ligand 2): treatment, ISO PMID:19525846
- Rgn (regucalcin): ISO PMID:15375596
- Phip (pleckstrin homology domain interacting protein): ISO from ClinVar PMID:28492532
- Tgfb1 (transforming growth factor, beta 1): ISO PMID:19001732 | treatment, ISO PMID:16834981
- Ldlr (low density lipoprotein receptor): ISO from ClinVar PMID:10882754; ISO from CTD PMID:11947894; ISO PMID:29459263
- Apob (apolipoprotein B): ISO from ClinVar PMID:10388479; ISO from CTD PMID:17658632; ISO PMID:7627691 | treatment, IMP PMID:15716585
- Pomc (pro-opiomelanocortin-alpha): ISO from ClinVar PMID:25741868
- Cel (carboxyl ester lipase): ISO from ClinVar PMID:25741868
- Abcc8 (ATP-binding cassette, sub-family C member 8): ISO from ClinVar PMID:16613899
- Lipc (lipase C, hepatic type): ISO from ClinVar PMID:12777476; ISO PMID:12935429; ISO from CTD PMID:1883393
- Abcb1a (ATP-binding cassette, sub-family B member 1A): EXP from CTD PMID:24502637 | susceptibility, ISO PMID:26922556
- Gck (glucokinase): ISO from ClinVar PMID:12442280
- Mir126b (microRNA 126b): ameliorates, IDA PMID:24584117
- Glis3 (GLIS family zinc finger 3): ISO from ClinVar PMID:28492532
- Mc4r (melanocortin 4 receptor): ISO from ClinVar PMID:10078568
- Nos3 (nitric oxide synthase 3, endothelial cell): ISO from CTD PMID:11457755; ISO PMID:17895290
- Gcg (glucagon): ISO from CTD PMID:69995
- Bbs2 (Bardet-Biedl syndrome 2): ISO from ClinVar PMID:11567139
- Alms1 (ALMS1, centrosome and basal body associated): ISO from ClinVar PMID:22876109
- Shc1 (src homology 2 domain-containing transforming protein C1): ISO PMID:15044008
- Crb2 (crumbs family member 2): ISO from ClinVar PMID:15851977
- Prmt7 (protein arginine N-methyltransferase 7): ISO from ClinVar PMID:25741868
- Srebf1 (sterol regulatory element binding transcription factor 1): treatment, IEP PMID:29197188
- Soat1 (sterol O-acyltransferase 1): IAGP PMID:22022387
- Adrb2 (adrenergic receptor, beta 2): ISO from CTD PMID:16027735
- Aldh18a1 (aldehyde dehydrogenase 18 family, member A1): ISO from ClinVar PMID:21739576
- Vcam1 (vascular cell adhesion molecule 1): ISO PMID:18159007
- Cpt2 (carnitine palmitoyltransferase 2): ISO from ClinVar PMID:10090476
- Irf9 (interferon regulatory factor 9): ISO PMID:32462510
- Sdc1 (syndecan 1): ISO PMID:17403197
- Ppara (peroxisome proliferator activated receptor alpha): ISO from CTD PMID:21640707
- Ift74 (intraflagellar transport 74): ISO from ClinVar PMID:25741868
- Crp (C-reactive protein, pentraxin-related): ISO PMID:24308182
- Angptl4 (angiopoietin-like 4): IDA PMID:12401877; IDA PMID:15837923
- Mir125a (microRNA 125a): IMP PMID:31988048
- Mttp (microsomal triglyceride transfer protein): ISO from ClinVar; ISO PMID:12191589
- Slc27a1 (solute carrier family 27 (fatty acid transporter), member 1): ISO PMID:15281014
- Ptf1a (pancreas specific transcription factor, 1a): ISO from ClinVar PMID:28492532
- Pax4 (paired box 4): ISO from ClinVar PMID:25741868
- Afg3l2 (AFG3-like AAA ATPase 2): ISO from ClinVar PMID:20725928
- Gfpt1 (glutamine fructose-6-phosphate transaminase 1): ISO PMID:16555472
- Ksr2 (kinase suppressor of ras 2): ISO from ClinVar PMID:24209692
- Irs1 (insulin receptor substrate 1): ISO from CTD PMID:10591678
- Smarcd1 (SWI/SNF related BAF chromatin remodeling complex subunit D1): ISO PMID:24615205
- Apobec1 (apolipoprotein B mRNA editing enzyme, catalytic polypeptide 1): ISO PMID:11116209
- F3 (coagulation factor III, tissue factor): ISO PMID:8914465
- Sdccag8 (serologically defined colon cancer antigen 8): ISO from ClinVar PMID:25741868
- Bbs4 (Bardet-Biedl syndrome 4): ISO from ClinVar PMID:28492532
- Cyp2e1 (cytochrome P450, family 2, subfamily e, polypeptide 1): ISO PMID:23002367
- Bbs1 (Bardet-Biedl syndrome 1): ISO from ClinVar PMID:15770229
- Slc20a2 (solute carrier family 20, member 2): ISO from ClinVar PMID:25741868
- Apoa1 (apolipoprotein A-I): ISO from ClinVar PMID:25741868
- Abca1 (ATP-binding cassette, sub-family A member 1): ISO from ClinVar PMID:10431237; ISO PMID:17026988 | treatment, ISO PMID:23185768
- Rbck1 (RanBP-type and C3HC4-type zinc finger containing 1): ISO from ClinVar PMID:23104095
- Mks1 (MKS transition zone complex subunit 1): ISO from ClinVar PMID:24608809
- Ppargc1b (peroxisome proliferative activated receptor, gamma, coactivator 1 beta): ISO from CTD PMID:17932310
- Lig3 (ligase III, DNA, ATP-dependent): ISO from ClinVar PMID:25741868
- Cep290 (centrosomal protein 290): ISO from ClinVar PMID:25741868
- Kcna1 (potassium voltage-gated channel, shaker-related subfamily, member 1): ISO from ClinVar PMID:28492532
- Adipoq (adiponectin, C1Q and collagen domain containing): treatment, ISO PMID:24308182
- Ada (adenosine deaminase): treatment, ISO PMID:30679022
- Asxl2 (ASXL transcriptional regulator 2): ISO from ClinVar PMID:27693232
- mt-Tk (tRNA lysine, mitochondrial): ISO from ClinVar PMID:12784281
- a (nonagouti): EXP from CTD PMID:25620042
- Opa1 (OPA1, mitochondrial dynamin like GTPase): ISO from ClinVar PMID:11440988
- Apoc2 (apolipoprotein C2): susceptibility, ISO PMID:1782747
- Gba1 (glucosylceramidase beta 1): ISO from ClinVar PMID:10079102
- Apoc3 (apolipoprotein C-III): treatment, IMP PMID:23542898
- Ppbp (pro-platelet basic protein): ISO PMID:35734636
- Pparg (peroxisome proliferator activated receptor gamma): ISO from ClinVar PMID:21479595
- Kl (klotho): ISO PMID:10892340
- Ces1g (carboxylesterase 1G): EXP from CTD PMID:24597639
- Gnas (GNAS complex locus): ISO from ClinVar PMID:11784876
- Wfs1 (wolframin ER transmembrane glycoprotein): ISO from ClinVar PMID:11244483
- Lpl (lipoprotein lipase): ISO from ClinVar; ISO from CTD PMID:17658632 | treatment, ISO PMID:29931882
- Kcnj11 (potassium inwardly rectifying channel, subfamily J, member 11): ISO from ClinVar PMID:15562009
- Slc5a2 (solute carrier family 5 (sodium/glucose cotransporter), member 2): ISO from ClinVar PMID:14569097
- Vps13b (vacuolar protein sorting 13B): ISO from ClinVar PMID:25741868
- Abcg8 (ATP binding cassette subfamily G member 8): ISO from ClinVar | susceptibility, ISO PMID:12671028
- Cd40lg (CD40 ligand): ISO PMID:21485068
- Hnf1a (HNF1 homeobox A): ISO from ClinVar PMID:10333057
- Ywhae (tyrosine 3-monooxygenase/tryptophan 5-monooxygenase activation protein, epsilon polypeptide): ISO from ClinVar PMID:25741868
- Lmf1 (lipase maturation factor 1): ISO from ClinVar PMID:25741868
- Mthfr (methylenetetrahydrofolate reductase): ISO from ClinVar PMID:25741868
- Mmp9 (matrix metallopeptidase 9): ISO PMID:16490430
- Itgam (integrin alpha M): ISO PMID:18788855 | exacerbates, ISO PMID:17869258
- Hsd11b1 (hydroxysteroid 11-beta dehydrogenase 1): ISO PMID:14697232

Genes annotated directly: ISO from ClinVar (5):
Elovl5 Rfx6 Sim1 Cul4b Cav1

Further genes annotated to more specific terms (283):
Acacb, Ccdc78, Idua, Tlk2, Psmg2, Abcb11, Socs3, Pikfyve, Insig1, G6pdx, Ins2, Bpnt1, Clcn1, Fgf2, Phka1, Pla1a, Itga7, Lipe, Mif, Nr4a1, Stk11, Sele, Notch3, Abca5, Pde5a,
Agpat5, Phkb, Ttn, Ppp1r17, mt-Nd1, Oxsm, Tlr4, Aebp1, Col12a1, Apoc1, Cyp1a1, Ffar1, Nhej1, Ampd1, Rps12, Il6st, Apoa4, Pik3c2g, Ifna, Cckbr, Insig2, Ahsg, Kif11, Flna, Creb3l3,
Mlxipl, Soat2, Napepld, Edn1, Mylk, Cftr, Cyp4f14, Abcb4, Acd, Phka2, Hnf4a, Pon2, Trpm1, Slc39a13, Chrnb2, Scn5a, Sdhd, Slc6a8, Ctla4, Acot1, Ehmt1, Opn1sw, Umod, Mefv, Nf1,
Fpr1, Adamts2, Plcg2, Slc2a10, Mib1, Scd1, Dgkg, Smad3, Trib1, Plekha3, Hspb1, Cd36, Abca8b, Col5a1, Npy, Prdm16, Vegfa, Col3a1, Olr1, Scarb1, Opa3, Etfb, St6galnac1, Pip5k1b, Lamc1,
Dock8, Ces1d, Plin1, Srebf2, Btd, Dmd, Ears2, Dgat1, Apoa5, Efcab5, Lactb, Tnfrsf13b, Agmo, Mrtfb, Kras, Cpb2, Ldlrap1, Ncf1, Chek2, Iars2, Lta, Hmgcr, Pltp, Ghr, Eng,
Nod2, Ext2, Hmgcs2, Sod2, Gsr, Akt1, Ahr, Pole, Pycr1, Apoa2, Unc13d, Scaf1, Acat2, Angptl3, Rchy1, Max, Slc27a2, Man2b1, Acp1, Lig4, Lmna, Sucla2, Fh1, Hspd1, Lss,
Msh6, Acaca, Icam1, Mvd, Stat2, Kcnq1, Add1, Sod3, Mbtps2, Gpr17, Plekha5, Poc1a, Prkar1a, Rpgrip1l, Mlycd, Gfer, Ppargc1a, Fasn, Stap1, Gpx3, Apoh, Pklr, Fancg, Casp3, Scn4a,
Pdlim3, Cyp51, Ryr2, Vwf, Thbd, Gjb2, Nlrp3, Hmbs, Hadhb, Yars2, Nbas, Hp, Gpd1, Casp9, mt-Co1, Esco2, Rps20, Csf1, Itih4, Uggt1, Atp8a1, Ryr1, Samd8, Mpo, Tlr2,
Mtor, mt-Ti, Sqle, Inpp5f, Sptlc2, Pik3cd, Pon1, Npr2, Ash1l, Ephx2, Palb2, Xbp1, Gpr55, Npc1l1, Lipi, Met, Inpp4b, Fbn2, Hacl1, Otog, Abcc6, Atm, Serpine1, Gpam, Notch1,
G6pc1, Pappa, Haao, Col1a2, Dgat2, Ifna2, Rbp4, Smarcal1, Smarca4, Atg4d, Myo1e, Usf1, Ung, Cyp1b1, St6galnac5, Wrn, Ctnna1, Gk, Txnip, Itgb2, Abcg5, Alpl, Cela2a, Pibf1, Socs1,
Fbxw4, Lrp1b, Gckr, Col2a1, Phkg2, Fabp2, Mir223, Scap, Ctf1, Agk, Nox1, Atp7b, Plcb4, Zglp1, Col4a1, Ocrl, Hnrnpu, Cd40, Cyp7a1, Plin2, Card11, Ndufb6, Acadm, Spty2d1, Il1b,
Fnta, Nr4a3, Fasl, Hbb-b1, Dgkh, Slc2a1, Cr2, Ntm
